Set: Narcolepsy
Species: Homo sapiens
Database: Enrichr library Rare Diseases AutoRIF Gene Lists
Set type: genes associated with a disease
Resource: https://amp.pharm.mssm.edu/geneshot/

Genes (135):
ADORA1, ADRA2A, AFP, AGRP, AIDA, ALDH5A1, AMPH, APOE, APP, AQP4, ARC, ASL, ATM, ATXN3, AVIL, BAD, BDNF, C3, C4A, CA1, CA2, CA3, CASP3, CAST, CBS,
CCR3, CCS, CD14, CD19, CD200R1, CD4, CFP, CHAD, CHAT, CHIA, CHKB, CIC, COMT, CPT1B, CPTP, CRAT, CRH, CRP, CTSH, CYP1A2, CYP2C19, CYP3A4, DBH, DBP, DCN,
DMAP1, DMPK, DNMT1, DSP, EIF3G, FAS, FOS, FRY, GAN, GBA1, GFAP, GPT, HCRT, HCRTR1, HCRTR2, HDC, HLA-A, HLA-B, HLA-C, HLA-DPB1, HLA-DQA1, HLA-DQB1, HLA-DRA, HLA-DRB1, HLA-DRB3,
HLA-DRB4, HLA-DRB5, HP, IDS, IGFBP3, IGLON5, KIT, KY, LARS1, LHX9, MAL, MAPT, MARCO, MOG, MOK, MOS, MPG, MSC, MSN, MVP, MX2, NES, NFATC2, NMS, NOTCH4,
NPC1, NPC2, NPY, OSCAR, OTC, OXR1, P2RY11, PALM, PDF, PER2, POLE, POLI, POMC, PRKN, PRL, PSD, PTH, PTS, RAN, REN, RHO, RIOX2, SLC17A6, SLC17A7, SLC6A3,
SMPD1, SRI, SRL, TG, TLE5, TNF, TNFSF4, TRH, TRIB2, TST
